larval A-subperineurial glial cell
Drosophila melanogaster, FlyBase phenotype annotations (phenotypic class, or the anatomical structure affected)

A large subperineural glial cell of the embryo or larva that lies anterior to the anterior segment border and anterior commissure and medial to the longitudinal connective in each abdominal and thoracic neuromere, (Klambt and Goodman, 1991; Ito et al., 1995). It sends a process to the dorsoventral channel (Ito et al., 1995). These cells have different neuroblasts of origin in different neuromeres (Beckervordersandforth et al., 2008).

Identifier: FBbt:00001259
Synonyms: A subperineurial glial cell; A-SPG
Parent terms: is a embryonic/larval CNS subperineurial glial cell; part of larval ventral nerve cord
Child terms with annotated genes: larval abdominal A-subperineurial glial cell (1)

Genes whose perturbation gives this phenotype (6):
- abd-A (abdominal A): abd-A<hs.PS> (ectopic) PMID:7956832
- hkb (huckebein): hkb<2> PMID:8734499
- mam (mastermind): mam<GA345> PMID:11262244
- N (Notch): N<l1N-ts1> PMID:11262244
- numb (numb): numb<796> (increased number) PMID:11262244
- Ubx (Ultrabithorax): Ubx<hs.PG> (ectopic, heat sensitive) PMID:7956832
